Organism: Homo sapiens
Source: Human Phenotype Ontology gene annotations

Genes with this phenotype in their diseases (4):
- GNS (glucosamine (N-acetyl)-6-sulfatase): mucopolysaccharidosis type 3D (OMIM:252940)
- SGSH (N-sulfoglucosamine sulfohydrolase): mucopolysaccharidosis type 3A (OMIM:252900)
- NAGLU (N-acetyl-alpha-glucosaminidase): mucopolysaccharidosis type 3B (OMIM:252920)
- HGSNAT (heparan-alpha-glucosaminide N-acetyltransferase): mucopolysaccharidosis type 3C (OMIM:252930)

Phenotype: Ovoid thoracolumbar vertebrae
Identifier: HP:0003309
Synonyms: Ovoid thoracic and lumbar vertebrae
Parent terms: is a Ovoid vertebral bodies
